Factor: SMARCA4 (SWI/SNF related BAF chromatin remodeling complex subunit ATPase 4)
Organism: Homo sapiens
Source: GTRD 20.06 (part 12 of 13)
Method: at least one ChIP-seq meta-cluster of the factor in the promoter, -1000 to +100 bp from the transcription start site

Bound genes, continued:
RPL36AP48, RPL36P1, RPL36P10, RPL36P11, RPL36P17, RPL37, RPL37A, RPL37A-DT, RPL37AP4, RPL37AP9, RPL37P10, RPL37P11, RPL37P14, RPL37P20, RPL37P6, RPL37P9, RPL38, RPL39, RPL39L, RPL39P28, RPL3L, RPL3P4, RPL4, RPL41, RPL41P2,
RPL4P6, RPL5, RPL5P11, RPL5P13, RPL5P14, RPL5P2, RPL5P24, RPL5P28, RPL5P7, RPL6, RPL6P12, RPL6P2, RPL6P23, RPL6P24, RPL6P25, RPL6P28, RPL6P30, RPL6P7, RPL7, RPL7A, RPL7AP12, RPL7AP19, RPL7AP26, RPL7AP29, RPL7AP30,
RPL7AP32, RPL7AP37, RPL7AP4, RPL7AP44, RPL7AP47, RPL7AP5, RPL7AP57, RPL7AP6, RPL7AP60, RPL7AP62, RPL7AP73, RPL7AP74, RPL7AP8, RPL7AP80, RPL7AP82, RPL7AP83, RPL7L1, RPL7L1P12, RPL7L1P21, RPL7L1P8, RPL7P11, RPL7P12, RPL7P17, RPL7P18, RPL7P23,
RPL7P25, RPL7P28, RPL7P29, RPL7P3, RPL7P30, RPL7P37, RPL7P38, RPL7P44, RPL7P49, RPL7P51, RPL7P52, RPL7P6, RPL7P60, RPL8, RPL8P2, RPL8P5, RPL9, RPL9P12, RPL9P14, RPL9P15, RPL9P17, RPL9P19, RPL9P2, RPL9P24, RPL9P27,
RPL9P30, RPLP0, RPLP0P10, RPLP0P12, RPLP0P2, RPLP0P3, RPLP1, RPLP1P13, RPLP2, RPLP2P4, RPN1, RPN2, RPP14, RPP21, RPP25, RPP25L, RPP30, RPP38, RPP38-DT, RPP40, RPPH1, RPRD1A, RPRD1B, RPRD2, RPRM,
RPRML, RPS10, RPS10-NUDT3, RPS10P11, RPS10P13, RPS10P23, RPS10P26, RPS10P3, RPS10P5, RPS10P6, RPS10P8, RPS11, RPS11P4, RPS12, RPS12P12, RPS12P29, RPS12P7, RPS13, RPS13P4, RPS13P7, RPS13P8, RPS14, RPS14P1, RPS14P10, RPS14P6,
RPS15, RPS15A, RPS15AP1, RPS15AP11, RPS15AP14, RPS15AP16, RPS15AP23, RPS15AP29, RPS15AP30, RPS15AP32, RPS15AP35, RPS15AP7, RPS15P2, RPS15P5, RPS15P9, RPS16, RPS16P4, RPS16P6, RPS17, RPS17P1, RPS17P10, RPS17P12, RPS17P13, RPS17P15, RPS17P6,
RPS17P7, RPS18, RPS18P1, RPS18P3, RPS18P5, RPS19, RPS19BP1, RPS2, RPS20, RPS20P17, RPS20P20, RPS20P23, RPS20P25, RPS20P28, RPS20P29, RPS20P33, RPS21, RPS21-DT, RPS21P5, RPS23, RPS23P10, RPS23P3, RPS23P9, RPS24, RPS24P12,
RPS25, RPS25P10, RPS25P3, RPS25P7, RPS26, RPS26P21, RPS26P23, RPS26P24, RPS26P59, RPS26P9, RPS27, RPS27A, RPS27AP15, RPS27AP19, RPS27AP4, RPS27AP6, RPS27L, RPS27P30, RPS27P5, RPS28, RPS28P5, RPS29, RPS29P10, RPS29P20, RPS29P25,
RPS29P26, RPS2P10, RPS2P13, RPS2P14, RPS2P28, RPS2P31, RPS2P32, RPS2P34, RPS2P36, RPS2P37, RPS2P46, RPS2P57, RPS2P6, RPS2P8, RPS3, RPS3A, RPS3AP18, RPS3AP20, RPS3AP22, RPS3AP32, RPS3AP49, RPS3AP55, RPS3AP7, RPS3P2, RPS3P4,
RPS3P5, RPS4X, RPS4XP11, RPS4XP12, RPS4XP14, RPS4XP15, RPS4XP16, RPS4XP18, RPS4XP2, RPS4XP3, RPS4XP5, RPS4Y1, RPS5, RPS5P4, RPS5P5, RPS6, RPS6KA1, RPS6KA2, RPS6KA2-IT1, RPS6KA3, RPS6KA4, RPS6KA5, RPS6KA6, RPS6KB1, RPS6KB2,
RPS6KC1, RPS6KL1, RPS6P17, RPS6P8, RPS6P9, RPS7, RPS7P1, RPS7P10, RPS7P3, RPS8, RPS8P8, RPS9, RPSA, RPSAP19, RPSAP27, RPSAP28, RPSAP31, RPSAP36, RPSAP4, RPSAP40, RPSAP43, RPSAP46, RPSAP47, RPSAP52, RPSAP54,
RPSAP62, RPSAP65, RPSAP71, RPSAP74, RPTOR, RPUSD1, RPUSD2, RPUSD3, RPUSD4, RRAD, RRAGA, RRAGB, RRAGC, RRAGC-DT, RRAGD, RRAS, RRAS2, RRBP1, RREB1, RRH, RRM1, RRM2, RRM2B, RRM2P2, RRN3,
RRN3P1, RRN3P3, RRP1, RRP12, RRP15, RRP1B, RRP36, RRP7A, RRP7BP, RRP8, RRP9, RRS1, RRS1-DT, RSAD1, RSAD2, RSBN1, RSBN1L, RSF1, RSKR, RSL1D1, RSL24D1, RSPH1, RSPH1-DT, RSPH14, RSPH3,
RSPH4A, RSPH6A, RSPH9, RSPO1, RSPO2, RSPO3, RSPO4, RSPRY1, RSRC1, RSRC2, RSRP1, RSU1, RTBDN, RTBDN-AS1, RTCA, RTCB, RTEL1, RTEL1-TNFRSF6B, RTF1, RTF2, RTKN, RTKN2, RTL1, RTL10, RTL3,
RTL5, RTL6, RTL8A, RTL8B, RTL8C, RTL9, RTN1, RTN2, RTN3, RTN4, RTN4IP1, RTN4R, RTN4RL1, RTN4RL1-AS1, RTN4RL2, RTP2, RTP3, RTP4, RTP5, RTRAF, RTTN, RUBCN, RUBCNL, RUFY1, RUFY2,
RUFY3, RUFY4, RUMY1, RUMY2, RUMY4, RUNDC1, RUNDC3A, RUNDC3B, RUNX1T1, RUNX2, RUNX3, RUSC1, RUSC1-AS1, RUSC2, RUSF1, RUSF1-DT, RUVBL1, RUVBL1-AS1, RUVBL2, RWDD1, RWDD2A, RWDD2B, RWDD3, RWDD3-DT, RWDD4,
RXFP1, RXFP2, RXFP3, RXFP4, RXRA, RXRB, RXRG, RXYLT1, RXYLT1-AS1, RYK, RYR1, RYR2, RYR3, RYR3-DT, S100A1, S100A10, S100A11, S100A12, S100A13, S100A14, S100A15A, S100A16, S100A2, S100A3, S100A4,
S100A5, S100A6, S100A8, S100A9, S100B, S100P, S100PBP, S100Z, S1PR1, S1PR2, S1PR4, S1PR5, SAA1, SAA2, SAA2-SAA4, SAAL1, SAC3D1, SACK1A, SACK1A-AS1, SACK1B, SACK1D, SACK1E, SACK1F, SACK1G, SACK1H,
SACM1L, SACS, SAE1, SAFB, SAFB2, SAG, SAGE1, SAILR, SALL1, SALL2, SALL3, SALL4, SAMD10, SAMD11, SAMD12, SAMD13, SAMD14, SAMD15, SAMD3, SAMD4A, SAMD4B, SAMD5, SAMD7, SAMD8, SAMD9,
SAMD9L, SAMHD1, SAMM50, SAMMSON, SAMSN1, SAMSN1-AS1, SAMTOR, SANBR, SAP130, SAP18, SAP18P1, SAP18P3, SAP25, SAP30, SAP30-DT, SAP30BP, SAP30BP-AS1, SAP30L, SAP30L-AS1, SAPCD1, SAPCD2, SAR1A, SAR1B, SARAF, SARDH,
SARM1, SARNP, SARS1, SARS2, SART1, SART3, SASH1, SASH3, SASS6, SAT1, SAT1-DT, SAT2, SATB1, SATB2, SATB2-AS1, SATL1, SAV1, SAXO1, SAXO2, SAXO3, SAXO4, SAXO5, SAXO6, SAYSD1, SBDS,
SBDSP1, SBF1, SBF2, SBF2-AS1, SBK1, SBK2, SBK3, SBNO1, SBNO1-AS1, SBNO2, SBSN, SBSPON, SC5D, SCAANT1, SCAF1, SCAF11, SCAF4, SCAF8, SCAI, SCAMP1, SCAMP1-AS1, SCAMP2, SCAMP3, SCAMP4, SCAMP5,
SCAND1, SCAND3, SCAND3-AS1, SCAP, SCAPER, SCARA3, SCARA5, SCARB1, SCARB2, SCARF1, SCARF2, SCARNA1, SCARNA11, SCARNA12, SCARNA13, SCARNA15, SCARNA16, SCARNA17, SCARNA18B, SCARNA2, SCARNA20, SCART1, SCAT1, SCAT2, SCAT8,
SCCPDH, SCD, SCD5, SCDAL, SCEL, SCFD1, SCFD2, SCFD2-AS1, SCG2, SCG3, SCG5, SCG5-AS1, SCGB1A1, SCGB1C1, SCGB1C2, SCGB1D2, SCGB2A1, SCGB2A2, SCGB3A1, SCGB3A2, SCGN, SCHIP1, SCIMP, SCIN, SCIRT,
SCLT1, SCLY, SCMH1, SCMH1-DT, SCML1, SCML2, SCML4, SCN11A, SCN1A, SCN1B, SCN2A, SCN2B, SCN3A, SCN3B, SCN4A, SCN4B, SCN5A, SCN7A, SCN8A, SCN9A, SCNN1A, SCNN1B, SCNN1D, SCNN1G, SCO1,
SCO2, SCOC, SCP2, SCPEP1, SCRIB, SCRN1, SCRN2, SCRN3, SCRT1, SCRT2, SCTR, SCTR-AS1, SCUBE1, SCUBE1-AS1, SCUBE2, SCUBE3, SCX, SCYL1, SCYL2, SCYL3, SDAD1, SDAD1P1, SDC1, SDC2, SDC3,
SDC4, SDCBP, SDCBP2, SDCBP2-AS1, SDCBPP1, SDCCAG8, SDE2, SDF2, SDF2L1, SDF4, SDHA, SDHAF1, SDHAF2, SDHAF3, SDHAF4, SDHAP1, SDHAP2, SDHAP3, SDHAP4, SDHB, SDHC, SDHD, SDK1, SDK1-AS1, SDK2,
SDK2-AS1, SDR16C5, SDR39U1, SDR42E1, SDR9C7, SDS, SDSL, SEC11A, SEC11C, SEC13, SEC14L1, SEC14L2, SEC14L4, SEC14L5, SEC14L6, SEC16A, SEC1P, SEC22A, SEC22B, SEC22C, SEC23A, SEC23A-AS1, SEC23B, SEC23IP, SEC24A,
SEC24B, SEC24B-AS1, SEC24C, SEC24D, SEC31A, SEC31B, SEC61A1, SEC61A2, SEC61B, SEC61G, SEC61G-DT, SEC62, SEC63, SECISBP2, SECISBP2L, SECTM1, SEH1L, SEL1L, SEL1L2, SEL1L3, SELE, SELENBP1, SELENOF, SELENOH, SELENOI,
SELENOK, SELENOM, SELENON, SELENOO, SELENOOLP, SELENOP, SELENOS, SELENOT, SELENOV, SELENOW, SELL, SELPLG, SEM1, SEMA3A, SEMA3B, SEMA3C, SEMA3D, SEMA3E, SEMA3F, SEMA3F-AS1, SEMA3G, SEMA4A, SEMA4B, SEMA4C, SEMA4D,
SEMA4F, SEMA4G, SEMA5A, SEMA5B, SEMA6A, SEMA6A-AS1, SEMA6A-AS2, SEMA6B, SEMA6C, SEMA6D, SEMA7A, SEMG1, SENCR, SENP1, SENP2, SENP3, SENP5, SENP6, SENP7, SENP8, SEPHS1, SEPHS1P6, SEPHS2, SEPSECS, SEPTIN1,
SEPTIN10, SEPTIN11, SEPTIN12, SEPTIN2, SEPTIN3, SEPTIN4, SEPTIN4-AS1, SEPTIN5, SEPTIN6, SEPTIN7, SEPTIN7-DT, SEPTIN7P1, SEPTIN7P11, SEPTIN7P12, SEPTIN7P13, SEPTIN7P2, SEPTIN7P3, SEPTIN7P6, SEPTIN7P8, SEPTIN7P9, SEPTIN8, SEPTIN9, SEPTIN9-DT, SERAC1, SERBP1,
SERF2, SERGEF, SERHL, SERHL2, SERINC1, SERINC2, SERINC3, SERINC4, SERINC5, SERP1, SERP2, SERPINA1, SERPINA10, SERPINA11, SERPINA13P, SERPINA2, SERPINA5, SERPINB1, SERPINB10, SERPINB13, SERPINB2, SERPINB5, SERPINB6, SERPINB7, SERPINB8,
SERPINB9, SERPINC1, SERPIND1, SERPINE1, SERPINE2, SERPINE3, SERPINF1, SERPINF2, SERPING1, SERPINH1, SERPINI1, SERTAD1, SERTAD2, SERTAD3, SERTAD3-AS1, SERTAD4, SERTM1, SERTM2, SESN1, SESN2, SESN3, SESTD1, SET, SETBP1, SETBP1-DT,
SETD1A, SETD1B, SETD2, SETD3, SETD4, SETD5, SETD6, SETD9, SETDB1, SETDB2, SETMAR, SETP11, SETX, SEZ6, SEZ6L, SEZ6L2, SF1, SF3A1, SF3A2, SF3A3, SF3B1, SF3B2, SF3B3, SF3B4, SF3B5,
SF3B6, SFI1, SFMBT1, SFMBT2, SFN, SFPQ, SFR1, SFRP1, SFRP2, SFRP4, SFRP5, SFSWAP, SFT2D1, SFT2D2, SFT2D3, SFTA1P, SFTA2, SFTA3, SFTPA1, SFTPA2, SFTPB, SFTPC, SFTPD, SFXN1, SFXN2,
SFXN3, SFXN4, SFXN5, SGCA, SGCB, SGCD, SGCE, SGCZ, SGF29, SGIP1, SGK1, SGK2, SGK3, SGMS1, SGMS2, SGO1, SGO2, SGPL1, SGPP1, SGPP2, SGSH, SGSM1, SGSM2, SGSM3, SGTA,
SGTB, SH2B1, SH2B2, SH2B3, SH2D1A, SH2D1B, SH2D2A, SH2D3A, SH2D3C, SH2D4A, SH2D4B, SH2D5, SH2D6, SH2D7, SH3BGR, SH3BGRL, SH3BGRL2, SH3BGRL3, SH3BP1, SH3BP2, SH3BP4, SH3BP5, SH3BP5-AS1, SH3BP5L, SH3D19,
SH3GL1, SH3GL1P1, SH3GL2, SH3GL3, SH3GLB1, SH3GLB2, SH3KBP1, SH3PXD2A, SH3PXD2A-AS1, SH3PXD2B, SH3RF1, SH3RF2, SH3RF3, SH3TC1, SH3TC2, SH3TC2-DT, SH3YL1, SHANK1, SHANK2, SHARPIN, SHB, SHBG, SHC1, SHC2, SHC3,
SHC4, SHCBP1, SHCBP1L, SHD, SHE, SHF, SHFL, SHH, SHISA2, SHISA3, SHISA4, SHISA5, SHISA7, SHISA8, SHISA9, SHISAL1, SHISAL2A, SHISAL2B, SHKBP1, SHLD1, SHLD2, SHLD2P1, SHLD3, SHMT1, SHMT2,
SHOC1, SHOC2, SHOX2, SHPK, SHPRH, SHQ1, SHROOM1, SHROOM2, SHROOM3, SHROOM4, SHTN1, SI, SIAE, SIAH1, SIAH2, SIDT1, SIDT2, SIGIRR, SIGLEC1, SIGLEC10, SIGLEC11, SIGLEC12, SIGLEC14, SIGLEC15, SIGLEC16,
SIGLEC17P, SIGLEC5, SIGLEC6, SIGLEC7, SIGLEC8, SIGLECL1, SIGMAR1, SIK2, SIK3, SIKE1, SIL1, SIM1, SIM2, SIMC1, SIN3A, SIN3B, SINHCAF, SIPA1, SIPA1L1, SIPA1L1-AS1, SIPA1L2, SIPA1L3, SIRAL1, SIRAL2, SIRLNT,
SIRPA, SIRPB1, SIRPB2, SIRPB3P, SIRPG, SIRPG-AS1, SIRT1, SIRT2, SIRT3, SIRT4, SIRT5, SIRT6, SIRT7, SIT1, SIVA1, SIX1, SIX2, SIX3, SIX3-AS1, SIX4, SIX5, SIX6, SKA1, SKA2, SKA3,
SKAP1, SKAP2, SKI, SKIC2, SKIC3, SKIC8, SKIDA1, SKIL, SKOR1, SKOR1-AS1, SKOR2, SKP1, SKP1P5, SKP2, SLA, SLA2, SLAIN1, SLAIN2, SLAMF1, SLAMF6, SLAMF7, SLAMF8, SLAMF9, SLBP, SLC10A1,
SLC10A2, SLC10A3, SLC10A4, SLC10A6, SLC10A7, SLC11A1, SLC11A2, SLC12A1, SLC12A2, SLC12A2-DT, SLC12A4, SLC12A5, SLC12A5-AS1, SLC12A6, SLC12A7, SLC12A8, SLC12A9, SLC12A9-AS1, SLC13A2, SLC13A3, SLC13A4, SLC13A5, SLC14A1, SLC14A2, SLC15A1,
SLC15A2, SLC15A3, SLC15A4, SLC16A1, SLC16A10, SLC16A11, SLC16A12, SLC16A12-AS1, SLC16A13, SLC16A14, SLC16A1P1, SLC16A2, SLC16A3, SLC16A4, SLC16A5, SLC16A6, SLC16A7, SLC16A8, SLC16A9, SLC17A1, SLC17A2, SLC17A3, SLC17A5, SLC17A6, SLC17A6-DT,
SLC17A7, SLC17A8, SLC17A9, SLC18A1, SLC18A2, SLC18A2-AS1, SLC18A3, SLC18B1, SLC19A1, SLC19A2, SLC19A3, SLC1A1, SLC1A2, SLC1A2-AS2, SLC1A3, SLC1A3-AS1, SLC1A4, SLC1A5, SLC1A6, SLC1A7, SLC20A1, SLC20A2, SLC22A1, SLC22A10, SLC22A11,
SLC22A12, SLC22A15, SLC22A16, SLC22A17, SLC22A2, SLC22A20P, SLC22A23, SLC22A3, SLC22A31, SLC22A4, SLC22A5, SLC22A7, SLC23A1, SLC23A2, SLC24A1, SLC24A2, SLC24A3, SLC24A3-AS1, SLC24A4, SLC25A1, SLC25A10, SLC25A11, SLC25A12, SLC25A13, SLC25A14,
SLC25A15, SLC25A16, SLC25A17, SLC25A18, SLC25A19, SLC25A20, SLC25A21, SLC25A21-AS1, SLC25A22, SLC25A23, SLC25A24, SLC25A25, SLC25A26, SLC25A27, SLC25A28, SLC25A29, SLC25A3, SLC25A30, SLC25A32, SLC25A33, SLC25A34, SLC25A35, SLC25A36, SLC25A37, SLC25A38,
SLC25A39, SLC25A4, SLC25A40, SLC25A42, SLC25A43, SLC25A44, SLC25A45, SLC25A46, SLC25A48, SLC25A48-AS1, SLC25A5, SLC25A5-AS1, SLC25A51, SLC25A53, SLC25A5P5, SLC25A6, SLC26A1, SLC26A10P, SLC26A11, SLC26A2, SLC26A3, SLC26A4, SLC26A5, SLC26A6, SLC26A7,
SLC26A8, SLC26A9, SLC27A1, SLC27A2, SLC27A3, SLC27A4, SLC27A5, SLC27A6, SLC28A1, SLC28A2-AS1, SLC28A3, SLC28A3-AS1, SLC29A1, SLC29A2, SLC29A3, SLC2A1, SLC2A1-DT, SLC2A10, SLC2A11, SLC2A12, SLC2A13, SLC2A14, SLC2A2, SLC2A3, SLC2A4,
SLC2A4RG, SLC2A5, SLC2A6, SLC2A8, SLC2A9, SLC2A9-AS1, SLC30A1, SLC30A10, SLC30A2, SLC30A3, SLC30A4, SLC30A5, SLC30A6, SLC30A6-DT, SLC30A7, SLC30A9, SLC31A1, SLC31A2, SLC32A1, SLC33A1, SLC33A2, SLC34A1, SLC34A2, SLC35A1, SLC35A2,
SLC35A3, SLC35A4, SLC35A5, SLC35B1, SLC35B2, SLC35B3, SLC35B4, SLC35C1, SLC35D1, SLC35D2, SLC35D3, SLC35D4, SLC35E1, SLC35E2B, SLC35E3, SLC35E4, SLC35F1, SLC35F2, SLC35F3, SLC35F4, SLC35F5, SLC35F6, SLC35G1, SLC35G2, SLC35H1,
SLC36A1, SLC36A3, SLC36A4, SLC37A1, SLC37A2, SLC37A3, SLC37A4, SLC38A1, SLC38A10, SLC38A11, SLC38A12, SLC38A2, SLC38A2-AS1, SLC38A3, SLC38A4, SLC38A4-AS1, SLC38A5, SLC38A6, SLC38A7, SLC38A8, SLC38A9, SLC39A1, SLC39A10, SLC39A11, SLC39A12,
SLC39A13, SLC39A13-AS1, SLC39A14, SLC39A2, SLC39A3, SLC39A4, SLC39A5, SLC39A6, SLC39A7, SLC39A8, SLC39A9, SLC3A1, SLC3A2, SLC40A1, SLC41A1, SLC41A2, SLC41A3, SLC41A3-AS1, SLC43A1, SLC43A2, SLC43A3, SLC44A1, SLC44A2, SLC44A3, SLC44A3-AS1,
SLC44A4, SLC45A1, SLC45A2, SLC45A3, SLC45A4, SLC46A1, SLC46A2, SLC46A3, SLC47A1, SLC47A1P1, SLC47A2, SLC48A1, SLC49A3, SLC49A4, SLC4A1, SLC4A10, SLC4A11, SLC4A1AP, SLC4A2, SLC4A3, SLC4A4, SLC4A5, SLC4A7, SLC4A8, SLC4A8-AS1,
SLC4A9, SLC50A1, SLC51A, SLC51B, SLC52A1, SLC52A2, SLC52A3, SLC5A1, SLC5A10, SLC5A11, SLC5A2, SLC5A3, SLC5A4, SLC5A4-AS1, SLC5A5, SLC5A6, SLC5A7, SLC5A9, SLC60A1, SLC60A2, SLC60A2-DT, SLC60A2P1, SLC61A1, SLC66A1, SLC66A1LP,
SLC66A2, SLC66A3, SLC67A1, SLC67A1-AS, SLC67A2, SLC68A1, SLC6A1, SLC6A10P, SLC6A11, SLC6A12, SLC6A12-AS1, SLC6A13, SLC6A14, SLC6A14P3, SLC6A15, SLC6A16, SLC6A17, SLC6A17-AS1, SLC6A19, SLC6A2, SLC6A20, SLC6A3, SLC6A4, SLC6A5, SLC6A6,
SLC6A7, SLC6A8, SLC6A9, SLC71A1, SLC71A2, SLC71A3P, SLC75A1, SLC7A1, SLC7A10, SLC7A11, SLC7A11-AS1, SLC7A13, SLC7A2, SLC7A2-IT1, SLC7A3, SLC7A4, SLC7A5, SLC7A5P1, SLC7A6, SLC7A6OS, SLC7A7, SLC7A8, SLC8A1, SLC8A2, SLC8A3,
SLC8B1, SLC9A1, SLC9A2, SLC9A3, SLC9A3-OT1, SLC9A3P2, SLC9A4, SLC9A5, SLC9A6, SLC9A7, SLC9A7P1, SLC9A8, SLC9A9, SLC9A9-AS1, SLC9B1, SLC9B2, SLC9C1, SLC9C2, SLC9D1, SLCO1A2, SLCO2A1, SLCO2B1, SLCO3A1, SLCO4A1, SLCO4A1-AS1,
SLCO4C1, SLCO5A1, SLCO5A1-AS1, SLCO6A1, SLEAR, SLF1, SLF2, SLFN11, SLFN12, SLFN12L, SLFN13, SLFN14, SLFN5, SLFNL1-AS1, SLIRP, SLIRP-OT1, SLIT1, SLIT2, SLIT2-IT1, SLIT3, SLITRK1, SLITRK2, SLITRK3, SLITRK4, SLITRK5,
SLITRK6, SLK, SLMAP, SLN, SLPI, SLTM, SLU7, SLURP1, SLX4, SLX4IP, SLX9, SMAD1, SMAD1-AS1, SMAD2, SMAD3, SMAD3-AS1, SMAD4, SMAD5, SMAD6, SMAD7, SMAD9, SMAGP, SMAP1, SMAP2, SMARCA1,
SMARCA2, SMARCA4, SMARCA5, SMARCAD1, SMARCAD1-DT, SMARCAL1, SMARCB1, SMARCC1, SMARCC2, SMARCD1, SMARCD2, SMARCD3, SMARCE1, SMARCE1P3, SMARCE1P5, SMASR, SMC1A, SMC1B, SMC2, SMC3, SMC4, SMC5, SMC6, SMCHD1, SMCO1,
SMCO2, SMCO4, SMCP, SMCR5, SMCR8, SMDT1, SMG1, SMG1P1, SMG1P3, SMG1P4, SMG1P5, SMG5, SMG6, SMG7, SMG7-AS1, SMG8, SMG9, SMIM1, SMIM10, SMIM10L1, SMIM10L2A, SMIM10L2B, SMIM12, SMIM13, SMIM14,
SMIM14-DT, SMIM15, SMIM18, SMIM19, SMIM2-AS1, SMIM20, SMIM22, SMIM23, SMIM24, SMIM26, SMIM29, SMIM29-AS1, SMIM3, SMIM30, SMIM31, SMIM32, SMIM33, SMIM35, SMIM36, SMIM43, SMIM45, SMIM47, SMIM5, SMIM7, SMKR1,
SMN2, SMNDC1, SMO, SMOC1, SMOC2, SMOX, SMPD1, SMPD2, SMPD3, SMPD4, SMPD4BP, SMPD4P1, SMPDL3A, SMPDL3B, SMS, SMTN, SMTNL2, SMU1, SMUG1, SMUG1-AS1, SMURF1, SMURF2, SMYD1, SMYD2, SMYD3,
SMYD3-AS1, SMYD4, SMYD5, SNAI1, SNAI2, SNAI3, SNAI3-AS1, SNAP23, SNAP25, SNAP25-AS1, SNAP29, SNAP47, SNAP91, SNAPC1, SNAPC2, SNAPC3, SNAPC4, SNAPC5, SNAPC5P1, SNAPIN, SNCA, SNCA-AS1, SNCAIP, SNCAIP-AS2, SNCAIP-AS3,
SNCB, SNCG, SND1, SND1-IT1, SNED1, SNF8, SNHG1, SNHG10, SNHG11, SNHG12, SNHG15, SNHG16, SNHG17, SNHG18, SNHG19, SNHG20, SNHG21, SNHG25, SNHG26, SNHG28, SNHG29, SNHG3, SNHG31, SNHG32, SNHG33,
SNHG4, SNHG5, SNHG7, SNHG8, SNIP1, SNN, SNORA11B, SNORA11F, SNORA12, SNORA13, SNORA14B, SNORA15, SNORA16A, SNORA16B, SNORA17A, SNORA17B, SNORA18, SNORA21, SNORA21B, SNORA24, SNORA24B, SNORA26, SNORA28, SNORA30, SNORA33,
SNORA37, SNORA38, SNORA3A, SNORA3B, SNORA40, SNORA44, SNORA48, SNORA48B, SNORA49, SNORA50C, SNORA51, SNORA52, SNORA54, SNORA56, SNORA57, SNORA5A, SNORA5B, SNORA5C, SNORA6, SNORA60, SNORA61, SNORA63, SNORA63C, SNORA64, SNORA65,
SNORA67, SNORA68, SNORA69, SNORA70, SNORA70E, SNORA70J, SNORA71D, SNORA71E, SNORA72, SNORA73A, SNORA73B, SNORA74, SNORA74B, SNORA74C-1, SNORA74C-2, SNORA74D, SNORA78, SNORA7A, SNORA7B, SNORA80B, SNORA80D, SNORA84, SNORA9, SNORC, SNORD100,
SNORD101, SNORD104, SNORD105, SNORD110, SNORD113-8, SNORD114-1, SNORD114-15, SNORD114-16, SNORD114-2, SNORD114-20, SNORD114-21, SNORD114-22, SNORD114-23, SNORD114-27, SNORD114-28, SNORD114-29, SNORD114-31, SNORD114-5, SNORD115-13, SNORD115-3, SNORD116-8, SNORD118, SNORD11B, SNORD12, SNORD125,
SNORD127, SNORD12B, SNORD12C, SNORD13, SNORD13D, SNORD13P3, SNORD14, SNORD14A, SNORD14B, SNORD14C, SNORD14D, SNORD14E, SNORD15A, SNORD16, SNORD17, SNORD18A, SNORD18B, SNORD18C, SNORD19, SNORD19C, SNORD1A, SNORD1B, SNORD1C, SNORD2, SNORD21,
SNORD22, SNORD24, SNORD25, SNORD26, SNORD27, SNORD28, SNORD30, SNORD32A, SNORD33, SNORD34, SNORD35A, SNORD35B, SNORD36A, SNORD36B, SNORD36C, SNORD37, SNORD38A, SNORD38B, SNORD3G, SNORD3J, SNORD3P1, SNORD42B, SNORD43, SNORD45A, SNORD45B,
SNORD45C, SNORD46, SNORD48, SNORD49A, SNORD4A, SNORD5, SNORD50B, SNORD52, SNORD54, SNORD55, SNORD58A, SNORD58B, SNORD59A, SNORD60, SNORD61, SNORD62B, SNORD63B, SNORD65, SNORD65C, SNORD67, SNORD7, SNORD70, SNORD70B, SNORD72, SNORD73B,
SNORD74B, SNORD83A, SNORD83B, SNORD84, SNORD88C, SNORD93, SNORD95, SNORD96A, SNORD96B, SNPH, SNRK, SNRNP200, SNRNP25, SNRNP27, SNRNP35, SNRNP40, SNRNP48, SNRNP70, SNRPA, SNRPA1, SNRPA1-DT, SNRPB, SNRPB2, SNRPC, SNRPD1,
SNRPD2, SNRPD3, SNRPE, SNRPF, SNRPF-DT, SNRPG, SNRPGP14, SNRPGP16, SNRPN, SNTA1, SNTB1, SNTB2, SNTG1, SNTG2, SNTG2-AS1, SNU13, SNUPN, SNURF, SNW1, SNX1, SNX10, SNX10-AS1, SNX11, SNX12, SNX13,
SNX14, SNX15, SNX16, SNX17, SNX18, SNX19, SNX2, SNX20, SNX21, SNX22, SNX24, SNX25, SNX25P1, SNX27, SNX29, SNX29P2, SNX2P2, SNX3, SNX30, SNX30-DT, SNX31, SNX32, SNX33, SNX4, SNX5,
SNX6, SNX7, SNX8, SNX9, SNX9-AS1, SOAT1, SOAT2, SOBP, SOCS1, SOCS2, SOCS2-AS1, SOCS3, SOCS3-DT, SOCS4, SOCS5, SOCS5P5, SOCS6, SOCS7, SOD1, SOD1P1, SOD2, SOD3, SOHLH1, SOHLH2, SON,
SORBS1, SORBS2, SORBS2-AS1, SORBS3, SORCS1, SORCS2, SORCS3, SORCS3-AS1, SORD, SORD2P, SORL1, SORL1-AS1, SORT1, SOS1, SOS2, SOST, SOSTDC1, SOWAHA, SOWAHB, SOWAHC, SOWAHD, SOX1, SOX1-OT, SOX11, SOX12,
SOX13, SOX14, SOX15, SOX17, SOX18, SOX2, SOX2-OT, SOX21, SOX21-AS1, SOX3, SOX30, SOX4, SOX5, SOX5-AS1, SOX6, SOX7, SOX8, SOX9, SOX9-AS1, SP1, SP100, SP110, SP140, SP140L, SP2,
SP3, SP4, SP5, SP6, SP7, SP8, SP9, SPA17, SPAAR, SPACA1, SPACA3, SPACA4, SPACA5, SPACA6, SPACA7, SPACA9, SPAG1, SPAG16, SPAG17, SPAG4, SPAG5, SPAG6, SPAG7, SPAG8, SPAG9,
SPAM1, SPANXB1, SPARC, SPARCL1, SPART, SPART-AS1, SPAST, SPATA1, SPATA12, SPATA13, SPATA13-AS1, SPATA16, SPATA17, SPATA18, SPATA2, SPATA20, SPATA24, SPATA2L, SPATA2P1, SPATA31E1, SPATA31F3, SPATA31G1, SPATA32, SPATA33, SPATA4,
SPATA41, SPATA46, SPATA6, SPATA6L, SPATA7, SPATA8, SPATA8-AS1, SPATC1, SPATC1L, SPATS1, SPATS2, SPATS2L, SPC24, SPC25, SPCS1, SPCS2, SPCS2P1, SPCS3, SPCS3-AS1, SPDEF, SPDL1, SPDYA, SPDYC, SPECC1, SPECC1-DT,
SPECC1L, SPECC1L-ADORA2A, SPECC1P2, SPEF1, SPEF2, SPEG, SPEM1, SPEM3, SPEN, SPEN-AS1, SPESP1, SPG11, SPG21, SPHAR, SPHK1, SPHK2, SPI1, SPIB, SPIC, SPICE1, SPICP4, SPIDR, SPIN1, SPIN2A, SPIN2B,
SPIN2P1, SPIN3, SPIN4, SPINDOC, SPINK13, SPINK2, SPINK4, SPINK5, SPINK6, SPINK8, SPINK9, SPINT1, SPINT1-AS1, SPINT2, SPINT3, SPIRE1, SPIRE2, SPMAP2, SPMAP2L, SPMIP10, SPMIP3, SPMIP4, SPMIP5, SPMIP6, SPMIP7,
SPMIP8, SPN, SPNS1, SPNS2, SPNS3, SPO11, SPOCD1, SPOCK1, SPOCK2, SPOCK3, SPON1, SPON2, SPOP, SPOPL, SPOUT1, SPP1, SPPL2A, SPPL2B, SPPL3, SPR, SPRED1, SPRED2, SPRED3, SPRING1, SPRR1B,
SPRR2A, SPRR2D, SPRR3, SPRR4, SPRTN, SPRY1, SPRY2, SPRY3, SPRY4, SPRYD3, SPRYD4, SPRYD7, SPSB1, SPSB3, SPSB4, SPTA1, SPTAN1, SPTB, SPTBN1, SPTBN2, SPTBN4, SPTBN5, SPTLC1, SPTLC2, SPTLC3,
SPTSSA, SPTSSB, SPTY2D1, SPX, SPZ1, SQLE, SQLE-DT, SQOR, SQSTM1, SRA1, SRARP, SRBD1, SRC, SRCAP, SRCAP-AS1, SRCIN1, SRD5A1, SRD5A2, SRD5A3, SRD5A3-AS1, SREBF1, SREBF2, SREK1, SREK1IP1, SREK1IP1P2,
SRF, SRFBP1, SRGAP1, SRGAP2, SRGAP2B, SRGAP2C, SRGAP3, SRGAP3-AS2, SRGAP3-AS3, SRGN, SRI, SRM, SRMS, SRP14, SRP14-DT, SRP14P4, SRP14P5, SRP19, SRP54, SRP68, SRP72, SRP72P1, SRP72P2, SRP9, SRPK1,
SRPK2, SRPK2P1, SRPK3, SRPRA, SRPRB, SRPX, SRPX2, SRR, SRRD, SRRM1, SRRM1P1, SRRM2, SRRM2-AS1, SRRM3, SRRM4, SRRM5, SRRT, SRSF1, SRSF10, SRSF11, SRSF12, SRSF2, SRSF3, SRSF4, SRSF5,
SRSF6, SRSF7, SRSF8, SRSF9, SRXN1, SS18, SS18L1, SS18L2, SSB, SSBP1, SSBP2, SSBP3, SSBP3P5, SSBP3P6, SSBP4, SSC4D, SSC5D, SSH1, SSH2, SSH3, SSMEM1, SSNA1, SSPN, SSPN-AS1, SSPOP,
SSR1, SSR1P2, SSR2, SSR3, SSR4, SSR4P1, SSRP1, SSTR1, SSTR2, SSTR3, SSTR5, SSTR5-AS1, SSU72, SSU72-AS1, SSUH2, SSX2IP, SSX3, SSX5, ST13, ST13P19, ST13P4, ST14, ST18, ST20, ST20-MTHFS,
ST3GAL1, ST3GAL2, ST3GAL3, ST3GAL4, ST3GAL5, ST3GAL6, ST6GAL1, ST6GAL2, ST6GALNAC1, ST6GALNAC2, ST6GALNAC3, ST6GALNAC4, ST6GALNAC5, ST6GALNAC6, ST6GALNAC6-1, ST7-AS1, ST7-AS2, ST7-OT4, ST7L, ST8SIA1, ST8SIA2, ST8SIA3, ST8SIA4, ST8SIA5, ST8SIA5-DT,
ST8SIA6, ST8SIA6-AS1, STAB1, STAB2, STAC, STAC2, STAC3, STAG1, STAG1-DT, STAG2, STAG3, STAG3L1, STAG3L3, STAG3L4, STAG3L5P, STAM, STAM-DT, STAM2, STAMBP, STAMBPL1, STAP1, STAP2, STAR, STARD10, STARD13,
STARD13-AS, STARD3, STARD3NL, STARD4, STARD4-AS1, STARD5, STARD6, STARD7, STARD8, STARD9, STAT1, STAT2, STAT3, STAT4, STAT4-AS1, STAT5A, STAT5B, STAT6, STATH, STAU1, STAU2, STAU2-AS1, STBD1, STC1, STC2,
STEAP1, STEAP1B-AS1, STEAP2, STEAP2-AS1, STEAP3, STEAP4, STEEP1, STIL, STIM1, STIM1-AS1, STIM2, STIM2-AS1, STIMATE, STIMATE-MUSTN1, STING1, STIP1, STK10, STK11, STK11IP, STK16, STK17A, STK17B, STK24, STK25, STK26,
STK3, STK31, STK32A, STK32B, STK32C, STK33, STK35, STK36, STK38, STK38L, STK39, STK4, STK4-DT, STK40, STKLD1, STMN1, STMN2, STMN3, STMN4, STMND1, STMP1, STN1, STOM, STOML1, STOML2,
STOML3, STON1, STON1-GTF2A1L, STON2, STOX1, STOX2, STPG1, STPG2, STPG2-AS1, STPG3, STPG3-AS1, STPG4, STRA6, STRADA, STRADB, STRAP, STRBP, STRC, STRIP1, STRIP2, STRN, STRN3, STRN4, STS, STT3A,
STT3A-AS1, STT3B, STUB1, STUB1-DT, STUM, STX10, STX11, STX12, STX16, STX16-NPEPL1, STX17, STX18, STX18-AS1, STX19, STX1A, STX1B, STX2, STX3, STX4, STX5, STX5-DT, STX6, STX7, STX8, STXBP1,
STXBP2, STXBP3, STXBP4, STXBP5, STXBP5-AS1, STXBP5L, STXBP6, STYK1, STYX, STYXL1, STYXL2, SUB1, SUCLA2, SUCLA2-AS1, SUCLG1, SUCLG2, SUCLG2-DT, SUCNR1, SUCO, SUDS3, SUFU, SUGCT, SUGCT-AS1, SUGP1, SUGP2,
SUGT1, SUGT1-DT, SUGT1P1, SUGT1P3, SUGT1P4-STRA6LP, SUGT1P4-STRA6LP-CCDC180, SULF1, SULF2, SULT1A1, SULT1A2, SULT1B1, SULT1C2, SULT1C4, SULT1E1, SULT2A1, SULT2B1, SULT4A1, SULT6B1, SUMF2, SUMO1, SUMO2, SUMO3, SUN1, SUN2, SUN3,
SUN5, SUOX, SUPT16H, SUPT20H, SUPT3H, SUPT4H1, SUPT5H, SUPT6H, SUPT7L, SUPV3L1, SURF1, SURF2, SURF4, SURF6, SUSD1, SUSD2, SUSD3, SUSD4, SUSD5, SUSD6, SUV39H1, SUV39H2, SUZ12, SV2A, SV2B,
SV2C, SVBP, SVEP1, SVIL, SVIL-AS1, SVIP, SVOP, SVOPL, SWAP70, SWI5, SWSAP1, SWT1, SYAP1, SYBU, SYCE1, SYCE1L, SYCE2, SYCE3, SYCN, SYCP1, SYCP2, SYCP2L, SYCP3, SYDE1, SYDE2,
SYF2, SYF2P2, SYK, SYMPK, SYN1, SYN2, SYN3, SYNC, SYNCRIP, SYNDIG1, SYNDIG1L, SYNE1, SYNE1-AS1, SYNE2, SYNE3-AS1, SYNE4, SYNGAP1, SYNGR1, SYNGR2, SYNGR3, SYNGR4, SYNJ1, SYNJ2, SYNJ2-IT1, SYNJ2BP,
SYNJ2BP-COX16, SYNM, SYNPO, SYNPO2, SYNPO2L, SYNPO2L-AS1, SYNPR, SYNRG, SYP, SYP-AS1, SYPL1, SYPL1P2, SYPL2, SYS1, SYS1-DBNDD2, SYT1, SYT10, SYT11, SYT12, SYT13, SYT14, SYT15B, SYT16, SYT17, SYT2,
SYT3, SYT4, SYT5, SYT6, SYT7, SYT8, SYT9, SYT9-AS1, SYTL1, SYTL2, SYTL3, SYTL4, SYTL5, SYVN1, SZRD1, SZT2, TAAR2, TAAR3P, TAAR6, TAB1, TAB2, TAB2-AS1, TAB3, TAC1, TAC4,
TACC1, TACC2, TACC3, TACO1, TACR1, TACR1-AS1, TACR2, TACR3, TACR3-AS1, TACSTD2, TADA1, TADA2A, TADA2B, TADA3, TAF1, TAF10, TAF11, TAF12, TAF13, TAF15, TAF1A, TAF1A-AS1, TAF1B, TAF1C, TAF1D,
TAF2, TAF3, TAF4, TAF4B, TAF5, TAF5L, TAF5LP1, TAF6, TAF6L, TAF7, TAF8, TAF9, TAF9B, TAFA1, TAFA2, TAFA4, TAFA5, TAFAZZIN, TAGAP, TAGAP-AS1, TAGLN, TAGLN2, TAGLN3, TAL1, TAL2,
TALDO1, TAMALIN, TAMM41, TANC1, TANC2, TANGO2, TANGO6, TANK, TAOK1, TAOK2, TAOK3, TAP1, TAP2, TAPBP, TAPBPL, TAPT1, TAPT1-AS1, TARBP1, TARBP2, TARDBP, TARDBPP2, TARID, TARM1, TARS1, TARS2,
TARS3, TAS1R1, TAS1R3, TAS2R1, TAS2R18P, TAS2R2, TAS2R62P, TAS2R7, TASL, TASOR, TASOR2, TASP1, TAT-AS1, TATDN1, TATDN2, TATDN3, TAX1BP1, TAX1BP1-AS1, TAX1BP3, TBATA, TBC1D1, TBC1D10A, TBC1D10B, TBC1D10C, TBC1D12,
TBC1D13, TBC1D14, TBC1D15, TBC1D16, TBC1D17, TBC1D19, TBC1D2, TBC1D20, TBC1D21, TBC1D22A, TBC1D22B, TBC1D23, TBC1D24, TBC1D25, TBC1D28, TBC1D2B, TBC1D30, TBC1D31, TBC1D32, TBC1D3H, TBC1D3P1, TBC1D3P1-DHX40P1, TBC1D3P7, TBC1D4, TBC1D5,
TBC1D8, TBC1D8-AS1, TBC1D8B, TBC1D9, TBC1D9-AS1, TBC1D9B, TBCA, TBCB, TBCC, TBCCD1, TBCD, TBCEL, TBCK, TBILA, TBK1, TBKBP1, TBL1X, TBL1XR1, TBL1Y, TBL2, TBL3, TBP, TBPL1, TBPL2, TBR1,
TBX1, TBX10, TBX15, TBX18, TBX18-AS1, TBX2, TBX20, TBX21, TBX22, TBX3, TBX4, TBX6, TBXA2R, TBXAS1, TBXT, TC2N, TCAF1, TCAF2, TCAIM, TCAM1P, TCAP, TCEA1, TCEA2, TCEA3, TCEAL1,
TCEAL2, TCEAL3, TCEAL4, TCEAL8, TCEAL9, TCEAL9P1, TCEANC, TCEANC2, TCERG1, TCERG1L, TCF12, TCF15, TCF19, TCF20, TCF21, TCF23, TCF24, TCF25, TCF3, TCF4, TCF7, TCF7L1, TCF7L1-IT1, TCF7L2, TCFL5,
TCHHL1, TCHP, TCIM, TCIRG1, TCL1A, TCN1, TCN2, TCOF1, TCP1, TCP11, TCP11L1, TCP11L2, TCP1P2, TCTA, TCTN1, TCTN2, TCTN3, TDG, TDH, TDH-AS1, TDO2, TDP1, TDP2, TDRD1, TDRD10,
TDRD3, TDRD5, TDRD6, TDRD7, TDRD9, TDRG1, TDRKH, TDRKH-AS1, TDRP, TEAD1, TEAD2, TEAD3, TEAD4, TEC, TECPR1, TECPR2, TECR, TECTB, TEDC1, TEDC2, TEDC2-AS1, TEF, TEFM, TEK, TEKT1,
TEKT2, TEKT3, TEKT4, TEKT5, TEKTIP1, TELO2, Telomerase-vert, TEN1, TEN1-CDK3, TENM1, TENM2, TENM3, TENM4, TENM4-AS1, TENT2, TENT4A, TENT4B, TENT5A, TENT5B, TENT5C, TENT5C-DT, TENT5D, TEP1, TEPSIN, TERB1,
TERC, TERF1, TERF2, TERLR1, TERT, TES, TESC, TESK1, TESK2, TESMIN, TESPA1, TET1, TET2, TET3, TEX10, TEX11, TEX12, TEX13D, TEX14, TEX14BP, TEX15, TEX19, TEX2, TEX22, TEX26,
TEX26-AS1, TEX26-AS2, TEX261, TEX264, TEX28, TEX30, TEX36, TEX38, TEX41, TEX46, TEX47, TEX48, TEX53, TEX54, TEX55, TEX56P, TEX9, TF, TFAM, TFAP2A, TFAP2B, TFAP2C, TFAP2E, TFAP2E-AS1, TFAP4,
TFB1M, TFB2M, TFB2MP1, TFCP2, TFCP2L1, TFDP1, TFDP2, TFE3, TFEB, TFEC, TFF1, TFF3, TFG, TFIP11, TFIP11-DT, TFPI, TFPI2, TFPT, TFR2, TFRC, TG, TGDS, TGFA, TGFB1, TGFB1I1,
TGFB2, TGFB3, TGFBI, TGFBR1, TGFBR2, TGFBR3, TGFBR3L, TGFBRAP1, TGIF1, TGIF2, TGIF2-RAB5IF, TGILR, TGM1, TGM2, TGM4, TGM5, TGOLN2, TGS1, TH, TH2LCRR, THADA, THAP1, THAP10, THAP11, THAP12,
THAP2, THAP3, THAP4, THAP5, THAP6, THAP7, THAP7-AS1, THAP8, THAP9, THAP9-AS1, THBD, THBS1, THBS2, THBS3, THBS3-AS1, THBS4, THBS4-AS1, THEM4, THEM6, THEMIS, THEMIS2, THG1L, THNSL1, THNSL2, THOC1,
THOC2, THOC3, THOC5, THOC6, THOC7, THOC7-AS1, THOP1, THPO, THRA, THRAP3, THRAP3P3, THRB, THRSP, THSD1, THSD4, THSD4-AS1, THSD7A, THSD7B, THTPA, THUMPD1, THUMPD2, THUMPD3, THUMPD3-AS1, THY1, THYN1
